Gene class: Elevated expression in Oocytes (cell type (protein)) (part 2 of 2)
Species: Homo sapiens
Database: Human Protein Atlas

Genes, continued:
- MINDY4: (group enriched, 187973.5 Intensity)
- MIS12: (cell type enhanced, 6513761.1 Intensity)
- MMS22L: (cell type enhanced, 138935.6 Intensity)
- MORC1: (cell type enriched, 57197.9 Intensity)
- MORC4 (MORC family CW-type zinc finger 4): (cell type enriched, 145795.3 Intensity)
- MRC2: (cell type enriched, 14890360.3 Intensity)
- MRNIP: (cell type enhanced, 828709.1 Intensity)
- MSH6: (group enriched, 35348178.6 Intensity)
- MTERF3: (cell type enhanced, 2570459.4 Intensity)
- MTFR1: (group enriched, 162522.0 Intensity)
- MTFR2: (cell type enriched, 231737.4 Intensity)
- MTMR4: (group enriched, 5090.6 Intensity)
- MUC20: (group enriched, 1543001.3 Intensity)
- MVB12A: (group enriched, 62470.8 Intensity)
- MVB12B: (group enriched, 935717.9 Intensity)
- MVP: (cell type enriched, 2644747920.9 Intensity)
- MYCBP: (cell type enhanced, 47344021.3 Intensity)
- MYG1: (cell type enhanced, 40023766.8 Intensity)
- MYH15: (cell type enriched, 96739.7 Intensity)
- MYOCOS: (cell type enriched, 101081.9 Intensity)
- MYRIP: (cell type enhanced, 2806771.7 Intensity)
- MZT1: (cell type enhanced, 536787.3 Intensity)
- MZT2A: (group enriched, 12313.7 Intensity)
- MZT2B: (cell type enhanced, 719587.4 Intensity)
- NAA30: (group enriched, 8690139.7 Intensity)
- NAA38: (group enriched, 409272.8 Intensity)
- NAA50: (cell type enhanced, 9747667.8 Intensity)
- NAALAD2: (group enriched, 328371.5 Intensity)
- NACC2: (group enriched, 2073570.6 Intensity)
- NANOS1: (group enriched, 293330.6 Intensity)
- NANP: (group enriched, 886058.8 Intensity)
- NARF (nuclear prelamin A recognition factor): (group enriched, 179926.0 Intensity)
- NASP: (cell type enhanced, 62517411.7 Intensity)
- NBPF10: (cell type enriched, 305141.4 Intensity)
- NCAPG (non-SMC condensin I complex subunit G): (group enriched, 938297.1 Intensity)
- NCAPH2: (group enriched, 188644.1 Intensity)
- NCOA7: (group enriched, 2545718.7 Intensity)
- NDC80: (group enriched, 556853.1 Intensity)
- NDP: (cell type enhanced, 226255.2 Intensity)
- NEIL2: (cell type enhanced, 3606872.7 Intensity)
- NEK1: (cell type enhanced, 4107585.6 Intensity)
- NEK8: (group enriched, 46709.6 Intensity)
- NELL1: (group enriched, 648603.8 Intensity)
- NF1: (group enriched, 13127248.9 Intensity)
- NFATC4: (cell type enriched, 632980.0 Intensity)
- NFX1: (cell type enhanced, 298224.1 Intensity)
- NGRN: (group enriched, 94430.7 Intensity)
- NHS: (cell type enriched, 3424230.7 Intensity)
- NICOL1: (cell type enriched, 3000047.0 Intensity)
- NIPAL3: (cell type enhanced, 38618.0 Intensity)
- NKIRAS1: (group enriched, 5206355.0 Intensity)
- NLRP11: (cell type enriched, 8305380.9 Intensity)
- NLRP13: (cell type enriched, 25207789.5 Intensity)
- NLRP14: (cell type enriched, 715907.5 Intensity)
- NLRP2: (cell type enriched, 104233295.5 Intensity)
- NLRP4: (cell type enriched, 2504259.5 Intensity)
- NLRP5: (cell type enriched, 234620329.8 Intensity)
- NLRP7: (cell type enriched, 143252002.7 Intensity)
- NLRP8: (cell type enhanced, 627360.1 Intensity)
- NLRP9: (cell type enriched, 105472334.9 Intensity)
- NMRK2: (cell type enriched, 336071.7 Intensity)
- NOBOX: (cell type enriched, 16949640.1 Intensity)
- NOL9: (cell type enhanced, 11174003.8 Intensity)
- NOPCHAP1: (cell type enriched, 722029.2 Intensity)
- NPB (neuropeptide B): (cell type enriched, 6386.5 Intensity)
- NPIPB13: (group enriched, 16969.2 Intensity)
- NPM2: (cell type enriched, 7092823.5 Intensity)
- NPR2: (group enriched, 85020.2 Intensity)
- NPRL2: (cell type enhanced, 522119.1 Intensity)
- NPRL3: (cell type enriched, 6774546.5 Intensity)
- NR1H2: (cell type enhanced, 294512.6 Intensity)
- NSL1: (cell type enhanced, 1120602.8 Intensity)
- NT5DC2: (cell type enhanced, 8626043.9 Intensity)
- NT5E: (cell type enhanced, 11423403.9 Intensity)
- NTAN1: (cell type enriched, 2395528.9 Intensity)
- NTAQ1: (cell type enhanced, 995905.3 Intensity)
- NUBP1: (group enriched, 206353.4 Intensity)
- NUDT7: (cell type enhanced, 793017.8 Intensity)
- OAS1: (cell type enhanced, 2483419.1 Intensity)
- OBI1: (group enriched, 163737.6 Intensity)
- OLFML1: (cell type enriched, 226963046.3 Intensity)
- OLFML3: (cell type enriched, 131758287.9 Intensity)
- OOEP: (cell type enriched, 12699479.3 Intensity)
- OOSP2 (oocyte secreted protein 2): (cell type enriched, 2531439.4 Intensity)
- OR10X1: (group enriched, 30734.5 Intensity)
- ORC1 (origin recognition complex subunit 1): (group enriched, 21248.8 Intensity)
- OSTF1: (cell type enhanced, 51137229.3 Intensity)
- OTUD3: (group enriched, 46659.7 Intensity)
- OTUD6B: (cell type enhanced, 3395742.1 Intensity)
- OTULIN: (cell type enhanced, 12910125.3 Intensity)
- OVCH1: (cell type enriched, 3439872.8 Intensity)
- OXNAD1: (cell type enhanced, 2172276.1 Intensity)
- P3H3: (group enriched, 6065478.0 Intensity)
- PABIR2 (PABIR family member 2): (group enriched, 403979.0 Intensity)
- PABPC1L: (cell type enriched, 3231855.0 Intensity)
- PADI6: (cell type enriched, 2047430075.7 Intensity)
- PAFAH1B3 (platelet activating factor acetylhydrolase 1b catalytic subunit 3): (cell type enhanced, 61870836.5 Intensity)
- PAIP2: (group enriched, 204594.8 Intensity)
- PALD1: (cell type enhanced, 922716.3 Intensity)
- PAMR1: (cell type enriched, 3672.0 Intensity)
- PANK1: (cell type enhanced, 1552472.5 Intensity)
- PAPOLA: (cell type enhanced, 9869664.2 Intensity)
- PARD6G: (cell type enhanced, 2856518.9 Intensity)
- PARP16: (group enriched, 1013108.6 Intensity)
- PARP4: (cell type enhanced, 32174126.8 Intensity)
- PATL2: (cell type enriched, 12900230.6 Intensity)
- PBK: (group enriched, 1808878.7 Intensity)
- PCBP3: (group enriched, 928173.4 Intensity)
- PCED1B (PC-esterase domain containing 1B): (group enriched, 126014.1 Intensity)
- PCYT1B: (group enriched, 259887.2 Intensity)
- PDCD2: (cell type enhanced, 212497.3 Intensity)
- PDCD5: (cell type enriched, 498976454.7 Intensity)
- PDCL: (cell type enhanced, 4818564.0 Intensity)
- PDCL3 (phosducin like 3): (cell type enhanced, 31974358.2 Intensity)
- PDGFC: (group enriched, 89488.0 Intensity)
- PDGFRA: (cell type enhanced, 183658.0 Intensity)
- PDGFRB (platelet derived growth factor receptor beta): (group enriched, 4932183.5 Intensity)
- PDS5B: (cell type enhanced, 65115691.5 Intensity)
- PDXDC1: (cell type enhanced, 102589883.8 Intensity)
- PEBP4: (group enriched, 2429627.0 Intensity)
- PEG10: (cell type enhanced, 596962.6 Intensity)
- PEG3: (group enriched, 2728464.2 Intensity)
- PELP1 (proline, glutamate and leucine rich protein 1): (cell type enhanced, 31420287.7 Intensity)
- PEX19: (cell type enhanced, 2568887.3 Intensity)
- PEX2 (peroxisomal biogenesis factor 2): (group enriched, 55841.4 Intensity)
- PHACTR3: (group enriched, 631100.0 Intensity)
- PHF14: (cell type enhanced, 7380145.6 Intensity)
- PHF3: (cell type enriched, 2002525.1 Intensity)
- PIAS3: (group enriched, 224134.4 Intensity)
- PIGBOS1: (cell type enhanced, 24060355.6 Intensity)
- PIK3CD: (group enriched, 4225182.5 Intensity)
- PIK3R3: (group enriched, 34347.0 Intensity)
- PITRM1: (cell type enhanced, 140964145.8 Intensity)
- PIWIL1: (cell type enriched, 12959168.9 Intensity)
- PIWIL2: (cell type enriched, 48959066.4 Intensity)
- PIWIL3: (group enriched, 3668066.7 Intensity)
- PLD2: (cell type enhanced, 1448014.4 Intensity)
- PLD6: (cell type enriched, 2197053.6 Intensity)
- PLEKHA3: (cell type enriched, 276371.3 Intensity)
- PLEKHA4 (pleckstrin homology domain containing A4): (cell type enriched, 347861.4 Intensity)
- PLEKHA8: (group enriched, 25075.8 Intensity)
- PLEKHG1: (group enriched, 833676.6 Intensity)
- PLEKHG4: (group enriched, 7221208.7 Intensity)
- PLEKHH3 (pleckstrin homology, MyTH4 and FERM domain containing H3): (group enriched, 1117824.3 Intensity)
- PNLDC1: (cell type enriched, 57008934.8 Intensity)
- PNMA6E: (cell type enriched, 1194302.0 Intensity)
- PODN (podocan): (group enriched, 1232943.9 Intensity)
- POLD3: (cell type enhanced, 1497452.5 Intensity)
- POLE: (group enriched, 7766119.6 Intensity)
- POLR3G: (cell type enriched, 408832.0 Intensity)
- POLR3K: (group enriched, 7911.2 Intensity)
- PPAT: (cell type enhanced, 21290818.9 Intensity)
- PPM1F: (cell type enriched, 317593116.2 Intensity)
- PPP1R16A: (cell type enhanced, 1523858.0 Intensity)
- PPP1R35: (group enriched, 84625.1 Intensity)
- PPP2R5D: (cell type enhanced, 91417792.5 Intensity)
- PRDM2: (cell type enhanced, 2243921.0 Intensity)
- PREB: (group enriched, 23042346.6 Intensity)
- PRIM1: (group enriched, 578269.6 Intensity)
- PRIM2: (cell type enhanced, 1170974.4 Intensity)
- PRKRIP1: (cell type enriched, 63147.0 Intensity)
- PRMT7: (group enriched, 501763.7 Intensity)
- PROSER1: (cell type enhanced, 737180.3 Intensity)
- PRPF18: (cell type enhanced, 494950.4 Intensity)
- PRPF39: (cell type enhanced, 19298034.3 Intensity)
- PRPSAP1: (group enriched, 31056929.2 Intensity)
- PRR5L: (group enriched, 141976.2 Intensity)
- PRSS12: (group enriched, 141987.0 Intensity)
- PRSS21: (cell type enriched, 2897785.0 Intensity)
- PRTG: (group enriched, 17696.3 Intensity)
- PSMC3IP: (group enriched, 143396.7 Intensity)
- PSMD10 (proteasome 26S subunit, non-ATPase 10): (cell type enhanced, 26456802.4 Intensity)
- PSTK: (cell type enriched, 186264.8 Intensity)
- PSTPIP1: (group enriched, 5460154.5 Intensity)
- PTBP2 (polypyrimidine tract binding protein 2): (group enriched, 60016576.7 Intensity)
- PTK7: (cell type enhanced, 18171306.7 Intensity)
- PTMS: (group enriched, 1654895.2 Intensity)
- PTRHD1: (cell type enhanced, 31738794.5 Intensity)
- PUS3: (cell type enhanced, 447318.5 Intensity)
- QTGAL: (cell type enriched, 680406.4 Intensity)
- RAB11FIP3: (group enriched, 5908614.1 Intensity)
- RAB2B (RAB2B, member RAS oncogene family): (group enriched, 711182.7 Intensity)
- RAB6B: (group enriched, 7647276.3 Intensity)
- RAB7B: (group enriched, 198732.1 Intensity)
- RAD1: (group enriched, 97253.9 Intensity)
- RAD18: (group enriched, 4012459.7 Intensity)
- RAD51: (group enriched, 52446.6 Intensity)
- RAD51B: (cell type enriched, 194871.8 Intensity)
- RAI1: (group enriched, 700033.4 Intensity)
- RALB: (cell type enhanced, 53856367.8 Intensity)
- RAMAC: (group enriched, 102369.8 Intensity)
- RANBP17: (group enriched, 136286.0 Intensity)
- RANGRF: (group enriched, 37114.9 Intensity)
- RASA4: (group enriched, 13177390.8 Intensity)
- RASSF3: (cell type enhanced, 82998.4 Intensity)
- RAVER2: (cell type enhanced, 367177.7 Intensity)
- RBBP8: (group enriched, 365820.5 Intensity)
- RBFOX2: (group enriched, 2132750.5 Intensity)
- RBM46: (cell type enriched, 164263.1 Intensity)
- RBP1: (cell type enhanced, 196117229.8 Intensity)
- RCBTB2 (RCC1 and BTB domain containing protein 2): (cell type enhanced, 335662.9 Intensity)
- RCCD1: (group enriched, 2187459.3 Intensity)
- RCN3: (group enriched, 17608741.4 Intensity)
- REC8: (cell type enriched, 810041.6 Intensity)
- RELN: (cell type enriched, 11444.0 Intensity)
- RFLNB (refilin B): (group enriched, 293543.8 Intensity)
- RGPD5: (cell type enhanced, 139556.0 Intensity)
- RGPD6: (cell type enhanced, 139556.0 Intensity)
- RGPD8: (cell type enhanced, 70918.2 Intensity)
- RGS2 (regulator of G protein signaling 2): (cell type enriched, 298058.4 Intensity)
- RHOBTB3: (cell type enhanced, 1483251.5 Intensity)
- RIC1: (group enriched, 1427403.6 Intensity)
- RIMKLA: (cell type enriched, 3999115.5 Intensity)
- RIMS4: (group enriched, 753794.3 Intensity)
- RINT1: (cell type enhanced, 1637201.9 Intensity)
- RIOK2: (group enriched, 184709.2 Intensity)
- RIPOR3: (cell type enriched, 65289.5 Intensity)
- RLF: (group enriched, 168929.2 Intensity)
- RMND5B (required for meiotic nuclear division 5 homolog B): (cell type enriched, 94193.8 Intensity)
- RNF114: (cell type enhanced, 83038.0 Intensity)
- RNF139: (group enriched, 706155.8 Intensity)
- RNF167 (ring finger protein 167): (group enriched, 45111.5 Intensity)
- RNF187: (group enriched, 46272.0 Intensity)
- RNF216: (cell type enhanced, 149491.7 Intensity)
- ROBO3: (group enriched, 28173.0 Intensity)
- RPA1: (cell type enhanced, 108387629.4 Intensity)
- RPA2: (cell type enhanced, 20164516.3 Intensity)
- RPA3: (cell type enhanced, 19532984.2 Intensity)
- RRM1: (cell type enhanced, 9029128.9 Intensity)
- RTP1 (receptor transporter protein 1): (group enriched, 158856.1 Intensity)
- S100PBP (S100P binding protein): (group enriched, 571803.1 Intensity)
- SALL3 (spalt like transcription factor 3): (group enriched, 3594508.6 Intensity)
- SALL4: (cell type enriched, 2586181.6 Intensity)
- SAMD9L: (group enriched, 2915063.1 Intensity)
- SAMTOR (S-adenosylmethionine sensor upstream of mTORC1): (cell type enriched, 20153.6 Intensity)
- SAP25: (cell type enriched, 876845.7 Intensity)
- SARS2: (cell type enhanced, 74138366.3 Intensity)
- SATB2: (group enriched, 1329483.6 Intensity)
- SBNO1: (cell type enhanced, 4263297.5 Intensity)
- SCML2: (cell type enriched, 3741338.9 Intensity)
- SCN10A: (group enriched, 5233.9 Intensity)
- SDC2: (cell type enhanced, 803344.0 Intensity)
- SECISBP2: (cell type enriched, 1259190.7 Intensity)
- SECTM1: (cell type enriched, 5152.8 Intensity)
- SERGEF: (group enriched, 154192.9 Intensity)
- SERPINC1: (cell type enhanced, 314631741.6 Intensity)
- SERPINE2: (group enriched, 23654215.8 Intensity)
- SFI1: (group enriched, 310622.1 Intensity)
- SGCD: (group enriched, 7300310.5 Intensity)
- SGMS2 (sphingomyelin synthase 2): (group enriched, 139360.4 Intensity)
- SHCBP1: (group enriched, 169023.7 Intensity)
- SHF: (group enriched, 891191.5 Intensity)
- SHROOM1: (group enriched, 64518.2 Intensity)
- SHROOM2: (cell type enhanced, 3063685.6 Intensity)
- SIL1: (cell type enhanced, 2696683.9 Intensity)
- SIMC1: (group enriched, 108119.9 Intensity)
- SKA2: (group enriched, 27926.9 Intensity)
- SKA3: (group enriched, 163820.8 Intensity)
- SKI: (group enriched, 378354.8 Intensity)
- SLC20A2: (group enriched, 4199495.8 Intensity)
- SLC25A14: (group enriched, 1465989.9 Intensity)
- SLC25A26: (cell type enhanced, 334288.1 Intensity)
- SLC25A31: (cell type enriched, 774917.6 Intensity)
- SLC25A33: (cell type enhanced, 1091683.2 Intensity)
- SLC25A52: (cell type enhanced, 290801.1 Intensity)
- SLC26A2: (group enriched, 388989.6 Intensity)
- SLC26A6: (group enriched, 1693053.7 Intensity)
- SLC28A3 (solute carrier family 28 member 3): (group enriched, 55958.6 Intensity)
- SLC29A4: (cell type enriched, 2775.4 Intensity)
- SLC35D2: (group enriched, 2694.4 Intensity)
- SLC35F2: (group enriched, 78371.1 Intensity)
- SLC38A8: (cell type enriched, 44809.0 Intensity)
- SLC44A5: (group enriched, 178626.2 Intensity)
- SLC4A1AP: (cell type enhanced, 1927148.6 Intensity)
- SLCO3A1: (cell type enhanced, 127165.8 Intensity)
- SLK: (group enriched, 182771039.4 Intensity)
- SLX1A: (cell type enriched, 87774.9 Intensity)
- SLX1B (structure-specific endonuclease subunit SLX1B): (cell type enriched, 87774.9 Intensity)
- SMAD5: (cell type enhanced, 100112962.7 Intensity)
- SMC1B: (cell type enriched, 288023.9 Intensity)
- SMS (spermine synthase): (cell type enriched, 591673590.1 Intensity)
- SMUG1: (cell type enhanced, 694324.4 Intensity)
- SMURF2: (cell type enhanced, 844126.8 Intensity)
- SNAPC4: (cell type enhanced, 143041.1 Intensity)
- SNX13: (cell type enhanced, 4520370.9 Intensity)
- SNX21: (cell type enhanced, 2194987.3 Intensity)
- SOHLH1: (cell type enriched, 233633.1 Intensity)
- SOHLH2: (cell type enriched, 9704.4 Intensity)
- SOX30 (SRY-box transcription factor 30): (cell type enriched, 9961.1 Intensity)
- SP2: (group enriched, 249703.4 Intensity)
- SPAG5: (group enriched, 1306751.7 Intensity)
- SPATA33 (spermatogenesis associated 33): (group enriched, 633093.8 Intensity)
- SPATS2: (cell type enhanced, 511972.7 Intensity)
- SPC24: (group enriched, 5946440.5 Intensity)
- SPC25: (cell type enriched, 2122233.5 Intensity)
- SPDL1: (group enriched, 675573.2 Intensity)
- SPOCK1: (group enriched, 79820.2 Intensity)
- SPOCK3: (cell type enriched, 843540.9 Intensity)
- SPRYD3: (group enriched, 1477903.1 Intensity)
- SPTBN5: (cell type enriched, 638503.2 Intensity)
- SRPX2: (group enriched, 989595.4 Intensity)
- SSNA1: (cell type enhanced, 788044.6 Intensity)
- ST13 (ST13 Hsp70 interacting protein): (cell type enhanced, 157282277.2 Intensity)
- ST3GAL4: (group enriched, 988686.4 Intensity)
- STAR: (group enriched, 610551.8 Intensity)
- STK31: (cell type enriched, 26717556.2 Intensity)
- STK32C: (group enriched, 4154379.0 Intensity)
- STOML1: (group enriched, 478279.8 Intensity)
- STRADB: (cell type enhanced, 142372.2 Intensity)
- SUGT1: (cell type enriched, 125034839.3 Intensity)
- SULF2: (group enriched, 1400396.7 Intensity)
- SUPT3H (SPT3 homolog, SAGA and STAGA complex component): (group enriched, 89831.6 Intensity)
- SVEP1: (group enriched, 1419122.4 Intensity)
- SYCE1: (cell type enriched, 1611446.7 Intensity)
- SYCP2L: (cell type enriched, 18870250.4 Intensity)
- SYSRN: (cell type enriched, 32461.3 Intensity)
- SYT2: (group enriched, 1422410.5 Intensity)
- SYTL3: (group enriched, 901771.5 Intensity)
- TAF1C: (cell type enriched, 328823.7 Intensity)
- TAF4B: (cell type enriched, 547012.8 Intensity)
- TAF7L: (cell type enriched, 189626.3 Intensity)
- TATDN2: (group enriched, 110114.1 Intensity)
- TBC1D12 (TBC1 domain family member 12): (cell type enriched, 264178.4 Intensity)
- TBC1D20 (TBC1 domain family member 20): (group enriched, 101127.5 Intensity)
- TCEAL4: (cell type enhanced, 1919450.7 Intensity)
- TCF3: (group enriched, 779391.8 Intensity)
- TCHHL1: (cell type enriched, 418242.2 Intensity)
- TCL1A: (group enriched, 2456713.8 Intensity)
- TCL1B: (cell type enriched, 100554.4 Intensity)
- TCTN1: (group enriched, 849583.3 Intensity)
- TDRD1 (tudor domain containing 1): (cell type enriched, 88873822.3 Intensity)
- TDRD12: (cell type enriched, 5970363.3 Intensity)
- TDRD5: (cell type enriched, 6526674.7 Intensity)
- TDRD6: (cell type enriched, 856765.7 Intensity)
- TDRD9: (group enriched, 1375922.7 Intensity)
- TDRKH: (cell type enriched, 95827361.2 Intensity)
- TDRP: (cell type enhanced, 1082615.4 Intensity)
- TEDC1: (cell type enhanced, 172154.2 Intensity)
- TEDC2: (cell type enriched, 177217.3 Intensity)
- TENT5B: (cell type enriched, 1331243.0 Intensity)
- TESMIN (testis expressed metallothionein like protein): (cell type enhanced, 578871.8 Intensity)
- TEX10: (group enriched, 39390370.6 Intensity)
- TEX14: (group enriched, 1447738.9 Intensity)
- TEX28: (group enriched, 9829.3 Intensity)
- TEX30: (group enriched, 486669.6 Intensity)
- THUMPD2: (cell type enriched, 144988.1 Intensity)
- TIGD2: (cell type enriched, 37791.9 Intensity)
- TIMELESS: (group enriched, 2700839.7 Intensity)
- TIMP1: (cell type enhanced, 570405.2 Intensity)
- TIPIN: (group enriched, 38679.5 Intensity)
- TKTL1 (transketolase like 1): (cell type enriched, 49344.0 Intensity)
- TLE2 (TLE family member 2, transcriptional corepressor): (cell type enriched, 1146611.8 Intensity)
- TLE6: (cell type enriched, 91858466.7 Intensity)
- TLE7: (cell type enriched, 8241799.9 Intensity)
- TMC5: (group enriched, 1884321.8 Intensity)
- TMCO6: (group enriched, 36434.1 Intensity)
- TMEM209: (cell type enhanced, 822837.2 Intensity)
- TMEM248: (cell type enhanced, 36448.2 Intensity)
- TNXB: (cell type enhanced, 235902350.3 Intensity)
- TOMM34: (cell type enriched, 396436380.0 Intensity)
- TOR3A: (cell type enhanced, 6128523.0 Intensity)
- TP63: (group enriched, 3224589.1 Intensity)
- TRAF2: (group enriched, 10610219.2 Intensity)
- TRIM36: (group enriched, 2455730.0 Intensity)
- TRIM45: (cell type enriched, 1530.9 Intensity)
- TRIM50: (group enriched, 23781.0 Intensity)
- TRIM6: (cell type enriched, 2685997.2 Intensity)
- TRIM71: (group enriched, 2771058.1 Intensity)
- TRIP12: (cell type enhanced, 21204054.7 Intensity)
- TRIP13: (group enriched, 10569517.4 Intensity)
- TRMT2B: (group enriched, 943042.7 Intensity)
- TRMT61A (tRNA methyltransferase 61A): (cell type enhanced, 2866597.4 Intensity)
- TSC22D2: (cell type enhanced, 147180.9 Intensity)
- TSN: (cell type enhanced, 111151130.4 Intensity)
- TSPYL5: (cell type enhanced, 3920153.5 Intensity)
- TSPYL6 (TSPY like 6): (cell type enriched, 2501393.9 Intensity)
- TSR2: (cell type enhanced, 304673.8 Intensity)
- TSTD2 (thiosulfate sulfurtransferase like domain containing 2): (group enriched, 89535.0 Intensity)
- TTC9C: (cell type enhanced, 9498131.2 Intensity)
- TTK: (group enriched, 1644011.0 Intensity)
- TTLL12: (cell type enriched, 331999733.3 Intensity)
- TUBB8: (cell type enriched, 16379598.3 Intensity)
- TUBB8B: (cell type enriched, 111244.3 Intensity)
- TUBG1: (cell type enhanced, 33999286.8 Intensity)
- TUBG2: (cell type enhanced, 568586.2 Intensity)
- TUBGCP2: (cell type enhanced, 27830606.0 Intensity)
- TUBGCP3: (cell type enhanced, 35253416.4 Intensity)
- TUBGCP5: (cell type enhanced, 306121.8 Intensity)
- TUBGCP6 (tubulin gamma complex component 6): (cell type enhanced, 2646350.2 Intensity)
- TUSC1: (cell type enriched, 88222.0 Intensity)
- TXNRD1: (cell type enhanced, 142575973.9 Intensity)
- TYSND1: (cell type enhanced, 1896147.3 Intensity)
- TYW5: (group enriched, 1321745.7 Intensity)
- UBA6: (cell type enhanced, 74494770.1 Intensity)
- UBAP2: (cell type enhanced, 1125810.1 Intensity)
- UBE2D1: (cell type enriched, 1276182.2 Intensity)
- UBE2D3: (cell type enhanced, 30176064.3 Intensity)
- UBE2E2: (group enriched, 88936.0 Intensity)
- UBE2F: (group enriched, 290932.4 Intensity)
- UBN1: (cell type enhanced, 189199.5 Intensity)
- UBQLN4: (group enriched, 15183519.7 Intensity)
- UBTD2: (cell type enhanced, 10346.3 Intensity)
- UBXN11 (UBX domain protein 11): (group enriched, 5711470.8 Intensity)
- UCHL1: (cell type enhanced, 1719732514.8 Intensity)
- UHRF1: (group enriched, 23374227.1 Intensity)
- ULK4: (group enriched, 967542.5 Intensity)
- UPB1: (group enriched, 57538881.8 Intensity)
- UPF3B: (cell type enhanced, 2106292.9 Intensity)
- URI1: (cell type enhanced, 1665405.7 Intensity)
- USP36: (group enriched, 766853.2 Intensity)
- USP54: (group enriched, 109227.3 Intensity)
- USP8: (cell type enhanced, 4464529.5 Intensity)
- USP9X: (cell type enhanced, 104205808.5 Intensity)
- USP9Y: (cell type enhanced, 1129840.0 Intensity)
- UXS1: (cell type enhanced, 6265402.1 Intensity)
- UXT: (cell type enhanced, 903292.9 Intensity)
- VAV3: (cell type enhanced, 18954711.4 Intensity)
- VCPKMT: (cell type enhanced, 62895.9 Intensity)
- VEGFB: (group enriched, 96502.4 Intensity)
- VGLL4: (group enriched, 6433388.1 Intensity)
- VHL: (group enriched, 94677.9 Intensity)
- VIT (vitrin): (cell type enriched, 2851534.4 Intensity)
- VRTN: (cell type enriched, 3596338.0 Intensity)
- WASHC2A: (cell type enriched, 3677500.6 Intensity)
- WDCP: (group enriched, 127371.5 Intensity)
- WDHD1: (cell type enhanced, 741913.0 Intensity)
- WDR18 (WD repeat domain 18): (cell type enhanced, 28746794.4 Intensity)
- WDR74: (cell type enhanced, 3685316.4 Intensity)
- WDR76: (group enriched, 324739.5 Intensity)
- WDSUB1: (cell type enhanced, 11836842.6 Intensity)
- WFIKKN2: (group enriched, 54960.0 Intensity)
- WFS1: (cell type enhanced, 35642384.0 Intensity)
- WIPF3: (group enriched, 6965857.8 Intensity)
- WNT4: (cell type enriched, 490970.5 Intensity)
- WTIP: (cell type enhanced, 28333.3 Intensity)
- WWC1: (cell type enriched, 1684325.3 Intensity)
- XPO5: (cell type enhanced, 32751329.2 Intensity)
- XPOT: (cell type enriched, 27202137.6 Intensity)
- XRCC3: (group enriched, 33062.2 Intensity)
- XYLT2: (cell type enhanced, 626856.4 Intensity)
- YBX2: (cell type enriched, 23111612.3 Intensity)
- YBX3: (cell type enhanced, 47171755.5 Intensity)
- YIPF6: (cell type enhanced, 1025137.6 Intensity)
- YPEL5 (yippee like 5): (group enriched, 169107.4 Intensity)
- YRDC: (cell type enriched, 4101177.3 Intensity)
- YTHDF2: (cell type enhanced, 5254299.8 Intensity)
- ZAR1: (cell type enriched, 47327764.3 Intensity)
- ZAR1L: (cell type enriched, 543341.2 Intensity)
- ZBED8: (group enriched, 93996.2 Intensity)
- ZBTB33: (group enriched, 371056.5 Intensity)
- ZBTB40: (cell type enhanced, 125927.2 Intensity)
- ZC3H3: (cell type enriched, 2653250.9 Intensity)
- ZCCHC2: (cell type enriched, 67362.0 Intensity)
- ZCWPW1: (cell type enriched, 50551.0 Intensity)
- ZEB1: (group enriched, 803036.1 Intensity)
- ZFP62: (group enriched, 145399.4 Intensity)
- ZHX3: (cell type enhanced, 402421.0 Intensity)
- ZKSCAN4: (group enriched, 588267.0 Intensity)
- ZKSCAN8: (group enriched, 337310.8 Intensity)
- ZMYM1: (group enriched, 555303.4 Intensity)
- ZNF277: (group enriched, 85965.8 Intensity)
- ZNF292 (zinc finger protein 292): (cell type enhanced, 580104.1 Intensity)
- ZNF337: (cell type enriched, 280981.9 Intensity)
- ZNF362: (group enriched, 28084.0 Intensity)
- ZNF410: (cell type enriched, 3771.7 Intensity)
- ZNF516: (group enriched, 92663.8 Intensity)
- ZNF532: (group enriched, 830240.7 Intensity)
- ZNF556: (cell type enriched, 79363.4 Intensity)
- ZNF57: (cell type enriched, 8458.1 Intensity)
- ZNF609: (cell type enhanced, 326081.9 Intensity)
- ZNF644: (group enriched, 184409.6 Intensity)
- ZNF689: (group enriched, 312766.7 Intensity)
- ZNF726: (cell type enriched, 14981.0 Intensity)
- ZNF777: (group enriched, 176645.2 Intensity)
- ZNF846 (zinc finger protein 846): (cell type enriched, 473609.6 Intensity)
- ZNF93: (group enriched, 1991619.5 Intensity)
- ZP1: (cell type enriched, 3894127.3 Intensity)
- ZP2: (cell type enriched, 33166332.2 Intensity)
- ZP3: (cell type enriched, 64172549.5 Intensity)
- ZP4: (cell type enriched, 70416128.0 Intensity)
- ZSCAN26: (group enriched, 184517.2 Intensity)
- ZWINT: (group enriched, 298195.5 Intensity)
